DG(22:5(7Z,10Z,13Z,16Z,19Z)/20:5(5Z,8Z,11Z,14Z,17Z)/0:0)
Homo sapiens, Harmonizome dataset HMDB Metabolites of Enzymes

Link: http://www.hmdb.ca/metabolites/HMDB07752
Set type: metabolite
Association: protein-metabolite associations by manual literature curation
Measurement: association by literature curation

Genes (120):
AGK, AKAP13, ARAF, ARHGAP29, ARHGAP45, ARHGEF2, ARHGEF28, AWAT1, AWAT2, BRAF, CDC42BPA, CDC42BPB, CDC42BPG, CDIPT, CDS1, CDS2, CEL, CHN1, CHN2, CHPT1, CIT, DAGLA, DAGLB, DEF8, DGAT1,
DGAT2, DGAT2L6, DGKA, DGKB, DGKD, DGKE, DGKG, DGKH, DGKI, DGKK, DGKQ, DGKZ, GAL3ST1, GMIP, KSR1, KSR2, LIPC, LIPE, LIPF, LIPG, LPL, MOGAT1, MOGAT2, MOGAT3, MYO9A,
MYO9B, PCYT1A, PDZD8, PGS1, PITPNM1, PLCB1, PLCB2, PLCB3, PLCB4, PLCD1, PLCD3, PLCD4, PLCE1, PLCG1, PLCG2, PLCH1, PLCH2, PLCZ1, PLEKHM1, PLEKHM1P1, PLEKHM3, PLPP1, PLPP2, PLPP3, PNLIP,
PNLIPRP1, PNLIPRP2, PNLIPRP3, PNPLA2, PNPLA3, PNPLA4, PRKCA, PRKCB, PRKCD, PRKCE, PRKCG, PRKCH, PRKCI, PRKCQ, PRKCZ, PRKD1, PRKD2, PRKD3, RACGAP1, RAF1, RAPGEF2, RASGRP1, RASGRP2, RASGRP3, RASGRP4,
RASSF1, RASSF5, ROCK1, ROCK2, SGMS1, SGMS2, SNTG1, STAC, STAC2, STAC3, TNS2, TRPC3, TRPC6, TRPC7, UNC13A, UNC13B, UNC13C, VAV1, VAV2, VAV3
